# Human Inh L2-5 PVALB RPH3AL

Organism: Homo sapiens
Source: Enrichr library Allen Brain Atlas 10x scRNA 2021
Set type: marker genes of a cell type
Resource: https://portal.brain-map.org/

Up-regulated or higher (28):
ARG2 CNTNAP3P2 DECR1 FBLN7 FGF9 GDPD5 GGA2 GSAP ITGA9-AS1 KCNAB3 KSR1 LOC105375485 MANBA METAP2 MTMR6 NCOA3 PLCH2 PLXNC1 PPARG PRPSAP1 RCAN1 RGS5 SLC7A8 TBC1D30 TSPAN9
ZBTB1 ZC3H8 ZNF718

Down-regulated or lower (18):
EGFR, CACNA2D3, SCN3A, DSCAM, MBOAT2, SH3GL3, PDE4B, GAP43, CDH10, CACNB2, ANK3, MTUS2, TMEFF2, GRID2, ANKRD30BL, BASP1, SLC24A3, LINGO2
